Organism: Homo sapiens
Source: singleCellBase
Tissue: Retina

Markers, PMID 31712411 (1):
- RPE65 (retinoid isomerohydrolase RPE65)

Markers, PMID 32069977 (2):
SERPINF1 RLBP1

Markers, PMID 32069977 (2):
- RLBP1 (retinaldehyde binding protein 1)
- SERPINF1 (serpin family F member 1)

Cell type: Epithelial cell, Retina
Subtypes: Retina pigment epithelium
Papers: Single-cell transcriptomics of the Human retinal pigment epithelium and choroid in health and macular degeneration | Single-Cell RNA Sequencing in Human Retinal Degeneration Reveals Distinct Glial Cell Populations
